Vascular endothelial cells in Placenta
Homo sapiens, Enrichr library Descartes Cell Types and Tissue 2021

Set type: marker genes of a cell type
Resource: https://descartes.brotmanbaty.org/bbi/human-gene-expression-during-development/

Genes (105):
HECW2 TTLL10 KDR FCGR2C SLC22A10 NOTCH4 ZNF521 DACH1 BMS1P10 USHBP1 RALYL FAM124A NDNF HS3ST3A1 IL33 CALHM4 CD93 TM4SF18 THSD1 ARHGEF26 CDH13 GRB14 ROBO4 HEY1 SHE
CHRNA10 AQP7P1 LOXHD1 PDE1C RHOJ FUT9 RASSF9 CARD10 NTS CDH5 ADGRF5 MIR519A2 ADGRL4 NOVA2 LHX6 CACHD1 DLL4 CRHBP ANKRD20A14P ZSCAN31 TIE1 ECSCR CYYR1 HACE1 TMEM178A
TSACC VIPR1 ARHGEF15 CLEC1A CGNL1 CYP1A1 CD34 RASIP1 JAM3 AFF3 RALGAPA2 SOX18 TMEM255B EGFL7 APLN DIPK2B CLEC4GP1 RAMP2 FABP4 NNAT PLVAP EXOC6 PCDH17 TMC7 SOX7
S1PR1 BCL6B TAMALIN DLEU1 TCF15 IGSF9B LRP6 SHANK3 PCSK5 APLNR MEOX2 RAMP2-AS1 CCM2L FAM124B JCAD SYN2 FCGR2B NRARP FBXW10B KLF2 LDB2 TEK ST6GALNAC3 ERG KL
CLEC14A PKN3 CLDN5 LINC01049 LRRC36
